Organism: Homo sapiens
Source: Enrichr library CCLE Proteomics 2020
Set type: proteins with high abundance in a cell line or tissue by mass spectrometry
Resource: https://portals.broadinstitute.org/ccle

Genes (341):
TNFRSF21, TMEM106C, AP1AR, TRIM21, ADGRF1, CRIM1, TMEM185B, VPS37B, DNMBP, LRP8, OSMR, PDZD8, AMIGO2, ATRN, SEMA3A, DDR1, PML, GINM1, HNRNPA1, SDC4, STEAP1, TRIM5, EML3, MMP15, TCL1A,
ITPRID2, HLA-E, IGF2R, ITM2B, KCNH1, AGFG2, TRIM14, C1GALT1C1, NUDCD1, HMGA1, SLC12A8, SLC37A2, CNNM1, ST7, CST6, GAREM1, WASHC2C, LAMB1, SERINC1, RBCK1, KLK6, TRERF1, NTN4, CLSTN1, LASP1,
TGFBR2, PSMB9, MLC1, ZFYVE27, RFFL, STAM, VTI1A, GIT1, ACTL8, POU2F1, DDX52, EPSTI1, SEL1L3, ERO1A, ALMS1, TRMT61A, CAV2, CMPK2, AREG, STARD3, SLFN5, WDR55, TSEN2, DGCR2, SERINC3,
RBM41, TMEM127, SLFN11, STK35, TRIM27, HBEGF, LDLR, ETS2, L3HYPDH, ALOX5, FER1L5, FPR2, EPHX4, APLP2, MRPL45, IL13RA1, NCOA4, CCDC144A, SLC22A3, HPS6, OAS1, HBP1, USP27X, PTPN21, SLC25A40,
CCNYL1, PHRF1, C3orf38, FAR2, MACC1, SNX11, TPRA1, TOM1, CD59, PWWP2B, FBN3, H1-1, SLCO4A1, PRMT2IP, INPP4B, ADAP2, PARP4, TMEM59, ADAM9, TMEM9B, SP140, GIPC1, ANKRD22, FGL2, SERPINB2,
RPS6KA4, IFIT1, ATP9A, IKBKE, RNF149, MYRF, TMEM106B, APP, IFIT5, SRF, CLDN12, RNF169, FAT1, IFI35, MAP4K3, SAMHD1, TSG101, PTPRK, PCDH19, LRP5, PLEKHA3, ERBB2, KCNN3, XIAP, RUBCNL,
C17orf75, ABTB2, PRSS22, TMEM132A, FIGN, SLC38A1, ANGPTL4, MYO6, DHRS9, SYPL1, NCOA3, FAM241A, NALCN, DLD, NBR1, CYP24A1, TSPAN5, HFE, EPHA1, LIPA, CWC25, ST6GALNAC2, ARHGAP27, TAP1, IRF2BP2,
IL10RB, ADGRG1, ITFG1, ZNF480, ABLIM3, HLA-F, ACSL5, TES, ZDHHC5, GRN, ARFGEF3, C1orf116, HS3ST1, MMP1, PGGT1B, ERAP2, IRF2BP1, SAMD9, NAIP, SLC38A9, HOXB8, LMTK2, ELOVL7, USP18, ARHGAP10,
WAPL, SQSTM1, CDS2, BCOR, CNTRL, SEMA3C, ZC3H10, FMC1, TAX1BP1, AMBRA1, PUS7, CEP44, ITPRIP, DDX60L, MAB21L4, HLA-C, RUFY3, SLC20A2, CALCOCO2, EIF1, EHF, STEAP2, SLC38A2, TNFRSF10B, WDR45B,
FCHO2, FRRS1, ALCAM, MON1B, TM6SF1, NMI, ZDHHC17, PLTP, PSAPL1, ERVMER34-1, PI4K2B, RNF213, PYGB, LRP10, ITGB1, WASHC3, VPS28, ATP13A2, TMC5, EEIG1, PTER, PI4K2A, ZFYVE21, MGRN1, KLF3,
VSIR, TUT7, TOLLIP, SLC66A3, ELOVL6, MLLT6, SLC9A8, GBP4, F3, FKBP10, ITGA2, ATXN7L1, IFIT2, TESK2, ATP8B3, SACK1G, MMP7, TNFRSF10D, MLH3, RBBP8NL, MDK, PLAU, APOA1, FA2H, TAPBP,
B3GALT5, ITCH, ST3GAL1, NUFIP2, FAM185A, STEAP3, PROCR, ITPKA, SFXN3, MET, EZR, TAOK1, SNX33, CLDN6, NUDT22, VPS13B, KRT72, GULP1, SPG21, TRIM25, ANXA11, PPIL4, MMP2, NAPRT, B3GNT2,
B2M, MEIOC, NSUN7, N4BP1, MYOF, TMEM248, STXBP5L, CFAP100, GRB7, GC, VGLL1, ARRDC1, UBOX5, TAFAZZIN, LRP1B, GALNT5, TMEM63A, SNX17, HGS, KLHL27, TSKU, HLA-B, QSOX1, CLDN4, ANTXR2,
PCGF5, WRNIP1, ATP11C, GPRC5A, CARD11, SCNN1A, PTPRH, ITPRIPL2, PAOX, IFIT3, ANXA9, CST5, IFNGR1, TRIB3, FBXL20, ZDHHC9

Set: OE33 OESOPHAGUS TenPx10
